Disease: pleural disease
Species: Homo sapiens
Database: Rat Genome Database disease ontology annotations
Description: A thoracic disease which may involve inflammation of pleura, collection of air within the pleural cavity, abnormal collection of pleural fluid, abnormal growths on the pleura (pleural tumor) and pleural plaques. The main causes of pleural diseases including pleural effusions are congestive heart failure, malignancy, parapneumonic infections and pulmonary embolism.
Identifier: DOID:1532
Synonyms: disorder of pleura; non-neoplastic pleural disease; pleural diseases
Parent terms: is a lower respiratory tract disease
Child terms with annotated genes: pleurisy (36); pleural tuberculosis (13); pneumothorax (18); pleural empyema (3); pulmonary blastoma (5); Pleural Neoplasms (25); Pleural Effusion (25); Chylothorax (11)
Evidence codes: EXP inferred from experiment; IEP expression pattern

Genes annotated directly (11):
- CCL2 (C-C motif chemokine ligand 2): EXP from CTD PMID:10923243
- IL6 (interleukin 6): EXP from CTD PMID:21357438
- IL1RN (interleukin 1 receptor antagonist): IEP PMID:8325116
- CARD8 (caspase recruitment domain family member 8): EXP from CTD PMID:24142982
- MSLN (mesothelin): EXP from CTD PMID:23277285
- TNC (tenascin C): EXP from CTD PMID:10950882
- CXCR3 (C-X-C motif chemokine receptor 3): EXP from CTD PMID:21357438
- TIMP2 (TIMP metallopeptidase inhibitor 2): EXP from CTD PMID:24142982
- IL4 (interleukin 4): EXP from CTD PMID:21357438
- IFNG (interferon gamma): EXP from CTD PMID:21357438
- TGFB1 (transforming growth factor beta 1): EXP from CTD PMID:24142982

Further genes annotated to more specific terms (112):
AARS2, ABCA3, ACE, ACE2, ACTA1, ADA, ADA2, ALOX5, ANXA1, BAP1, BCORL1, BDKRB1, BDKRB2, BIRC5, BIRC7, C3, CAT, CCL11, CCL22, CCL25, CCL5, CCR2, CCR3, CCR5, CDKN2A,
CHRNA1, CHRNA7, COL2A1, COL3A1, COL5A1, COL6A3, CRELD1, CSF1R, CSF3, CXCL1, CXCL10, CXCL2, CXCL9, DICER1, DNAH11, DNMT3A, EDNRA, ELANE, ELK3, EMX2, ESR1, EZH2, FBN1, FGF9, FLCN,
FOXP3, GJA1, GLDN, HMOX1, ICAM1, IDUA, IL10, IL15, IL17A, IL1B, IL27, IL2RG, IL33, IL7R, ITGA9, KCNJ2, KDM6A, KRAS, MIF, MIR192, MIR193A, MIR200B, MLH1, MMP2, MMP9,
MPO, MSH2, NCOA2, NEB, NF2, NFE2L2, NOS2, NOTCH1, NOTCH2, PKD1L1, PLA2G6, PLAU, PTAFR, PTGS2, PTPN11, RAD21, RIT1, RPL3L, SELP, SERPINE1, SETD2, SLC7A5, SMO, SOS1, SPP1,
TBCK, TBX15, TLR4, TNF, TP53, TREM1, TRPV4, TUBB, UNC13D, XIAP, YY1, ZEB2
